positive regulation of ERK5 cascade
Xenopus tropicalis, Gene Ontology annotations

Any process that activates or increases the frequency, rate or extent of signal transduction mediated by the ERK5 cascade.

Identifier: GO:0070378
Synonyms: positive regulation of BMK cascade; positive regulation of BMK signaling pathway; positive regulation of BMK signalling pathway; positive regulation of BMK1 cascade; positive regulation of ERK5 signaling pathway; positive regulation of MAPK7 cascade
Parent terms: is a positive regulation of MAPK cascade; is a regulation of ERK5 cascade
Regulates: positively regulates ERK5 cascade
Aspect: biological process
Evidence codes: IBA biological aspect of ancestor

Genes annotated directly (2):
- alkal2 (ALK and LTK ligand 2): involved in, IBA
- alkal1 (ALK and LTK ligand 1): involved in, IBA
